positive regulation of IRE1-mediated unfolded protein response
Saccharomyces cerevisiae S288C, Gene Ontology annotations

Any process that activates or increases the frequency, rate or extent of the IRE1-mediated unfolded protein response.

Identifier: GO:1903896
Synonyms: positive regulation of endoplasmic reticulum unfolded protein response; IRE1 signaling; positive regulation of IRE1 branch of UPR; positive regulation of UPR signaling by IRE1 stress sensor; up regulation of endoplasmic reticulum unfolded protein response; IRE1 signaling; up regulation of IRE1 branch of UPR; up regulation of IRE1-mediated unfolded protein response
Parent terms: is a positive regulation of endoplasmic reticulum unfolded protein response; is a regulation of IRE1-mediated unfolded protein response
Regulates: positively regulates IRE1-mediated unfolded protein response
Aspect: biological process
Evidence codes: IEA electronic annotation; IGI genetic interaction

Genes annotated directly (2):
- KIN1 (serine/threonine protein kinase KIN1): involved in, IGI with HAC1, KIN2 PMID:25348718; IGI with KIN2 PMID:25348718; IEA
- KIN2 (serine/threonine protein kinase KIN2): involved in, IGI with HAC1, KIN1 PMID:25348718; IGI with KIN1 PMID:25348718; IEA
